Organism: Gallus gallus
Source: Gene Ontology annotations
Aspect: biological process
Evidence codes: IBA biological aspect of ancestor; IEA electronic annotation; IMP mutant phenotype; ISS sequence or structural similarity

Genes annotated directly (6):
- SYK (spleen associated tyrosine kinase): involved in, ISS
- ITGB2 (integrin subunit beta 2): involved in, IBA; IEA
- CATH1 (cathelicidin 1): involved in, IMP PMID:24491488
- TGFB2 (transforming growth factor beta 2): involved in, ISS
- PIKFYVE (phosphoinositide kinase, FYVE-type zinc finger containing): involved in, IBA; IEA
- LGALS3 (galectin 3): involved in, IBA; IEA

Genes annotated directly: involved in, IBA (5):
CXCL13, CXCL13L3, CXCRL, IL8L1, IL8L2

Genes annotated directly: involved in, IEA (8):
A0A8V0XMR8, A0A8V0ZS95, BSG, DPEP1, EDN2, EDN3, GBF1, TSTD1

GO term: neutrophil chemotaxis
The directed movement of a neutrophil cell, the most numerous polymorphonuclear leukocyte found in the blood, in response to an external stimulus, usually an infection or wounding.
Identifier: GO:0030593
Parent terms: is a granulocyte chemotaxis; is a neutrophil migration
